GJC1 (Homo sapiens): relations recorded in MSigDB transcription factor motif sets

GJC1 has its expression controlled by EBF2; FOXN1; GTF2A1; GTF2A2; IRF1; IRF7.